# mRNA export from nucleus (GO:0006406)

Organism: Caenorhabditis elegans
Source: WormEnrichr library GO Biological Process AutoRIF Predicted zscore
Set type: genes predicted for the term from their co-expression with genes already linked to it

Genes (200):
adpr-1, ama-1, ani-1, apc-1, apc-17, apr-1, arid-1, aspm-1, athp-1, atl-1, atm-1, attf-3, B0511.12, bath-11, bath-34, bltp-2, bmk-1, btf-1, C10G11.6, C18H2.2, C27F2.7, C30G12.6, cand-1, cept-2, cip-2A,
citk-2, clk-2, cmtr-1, cogc-1, cua-1, cyk-3, D1044.6, dcaf-1, ddx-19, dgk-4, dhc-1, dhhc-8, dna-2, dock-11, duo-1, duo-3, ecps-1, emb-4, emb-5, F26G1.1, F41H10.3, F54B3.1, fhip-1, gcn-2, gex-3,
gld-4, glp-1, gsox-1, hcp-1, hecd-1, hex-3, him-1, hira-1, hpo-11, hrde-1, hrpu-1, htp-3, hum-2, icp-1, ints-1, ints-2, isw-1, K05C4.4, K06B9.4, K11H3.4, K11H3.8, K12D12.5, klp-19, let-363, let-711,
let-716, let-765, lex-1, lin-13, lin-36, lin-49, lrg-1, luc-7L3, M03C11.3, M106.2, maco-1, magu-1, mel-28, met-2, mlst-8, morc-1, mrck-1, mre-11, msh-5, msh-6, mtk-1, mut-7, nefr-1, nfi-1, nmy-2,
nos-1, npp-10, npp-12, npp-14, npp-15, npp-21, npp-3, npp-6, ocrl-1, par-3, par-4, parg-1, phf-10, phka-1, pik-1, pold-1, pole-1, polq-1, ppm-1.D, pqn-20, pqn-87, prp-8, psme-4, R05D3.12, R10H10.7,
R119.1, rbc-2, rde-1, rgr-1, rig-4, rike-1, rmh-1, rod-1, rrf-3, rtel-1, sas-1, scc-2, scc-3, scpr-1, sep-1, sftb-1, sin-3, sinh-1, slmp-1, smc-3, smc-4, smc-6, smgl-1, smgl-2, snf-6,
snpc-4, snrp-200, spin-4, spt-5, srgp-1, ssl-1, T24B8.7, T26A5.2, taf-6.2, tbc-9, tbcd-1, tbck-1, tftc-1, tim-1, toe-1, top-2, top-3B, trr-1, ttc-17, uba-2, ubr-1, ubr-4, ubr-5, unc-40, unc-71,
vab-1, vps-11, vps-8, W04A8.6, wrn-1, wve-1, xpd-1, Y119C1A.1, Y35H6.3, Y41D4B.4, Y48A6C.1, Y48G1C.8, Y50D7A.8, Y53C10A.1, Y56A3A.16, Y59A8B.21, Y71G12B.13, Y77E11A.7, ythc-2, zfr-1, zim-3, ZK688.5, znfx-1, ztf-20, zyg-9
